# TNF-alpha NF-kB Signaling Pathway

Organism: Mus musculus
Source: miEAA, miRPathDB WikiPathways mature

microRNAs (6):
- mmu-miR-125a-5p
- mmu-miR-146a-5p
- mmu-miR-155-5p
- mmu-miR-1839-5p
- mmu-miR-23a-5p
- mmu-miR-92a-2-5p
